Organism: Homo sapiens
Source: Harmonizome dataset TISSUES Text-mining Tissue Protein Expression Evidence Scores (part 1 of 2)
Set type: tissue
Association: protein-tissue associations from automated text-mining of biomedical literature
Measurement: association by text-mining

Genes (4581):
GOT2, GOT1, ALB, INS, CYP2B6, ALPL, ALPG, ALPP, AFP, DECR1, CYP2E1, GSTA1, GSTA2, GSTA3, GSTA4, GCG, GGT1, CAT, CYP1A2, CYP3A4, GPX1, SOD2, GPX4, GPX5, PPIG,
CYP1A1, UGT1A1, F2, UGT1A9, UGT1A4, UGT1A5, CYP2D6, TNF, UGT1A8, UGT1A10, UGT1A7, CYP2C9, CYP7A1, PPARA, CYP2D7, CYB5A, APOB, UGT1A3, SREBF1, G6PC1, PYGL, GCK, PYGB, PYGM, FTH1,
TF, FTL, GSR, GGT2P, CYP2C19, POR, IL6, FASN, NR1H4, HAMP, TAT, PKM, PPARG, HNF1A, TDO2, CYP2A6, SLC35A2, PKLR, UGT1A6, G6PD, INSR, IGF1, NR1I3, AHR, CP,
ABCB11, TP53, CASP3, HFE, HMGCR, CSN1S1, OTC, HBE1, APOA1, LPA, APOE, CYP2C8, TGFB1, LDLR, AKT1, LEP, TTR, ABCA1, SLCO1B1, CD4, ABCC2, PCNA, SCD, NR3C1, FBP1,
GSTM2, NR1I2, SORD, B3GAT2, CRP, LPL, PAH, EPHX1, DNAH8, ASGR1, PC, ABCB4, GUSB, HNF4A, ASGR2, AOX1, JUN, SREBF2, HMOX1, STAT3, SLC10A1, MTTP, HPGDS, IFNA1, NQO1,
BCHE, UGT2B7, HP, HPR, AGXT, IL1B, ACP3, BAX, HK1, ACLY, IRS1, SST, MGAM, GHR, NT5E, KRAS, SCARB1, SLCO1B3, HRAS, ODC1, ATP7B, GLB1, FOXM1, ABCB1, GLUL,
MET, ALAS1, IGFBP1, NFIB, ESR1, MDH2, NFIA, NFIC, SDS, ABCC3, FN1, IFNL3, NFIX, TIMP1, MDH1, PNPLA3, SMUG1, RNASEH2A, CCND1, PFKM, CPT1A, GSS, ACOX1, MTOR, SULT1A1,
MLXIPL, NR0B2, FADS2, GCGR, ALDH2, SERPINC1, SLC2A2, CD34, CD79A, FECH, XDH, ATP7A, ASS1, HSPA4, FGF21, KRT18, KRT19, PFKFB3, MMP2, TLR4, RGN, EPHX2, CES1, FAH, IFNA2,
UGT2B4, ABCG1, APOC3, ALAD, LCAT, CRYZ, KRT7, ABCG5, CTSB, MPO, F3, FOXO1, NR1H3, IDH2, FASLG, CETP, GAPDH, HNF1B, IRS2, AGT, BHMT, CTSD, ICAM1, SERPINA1, ABCC4,
MMP9, CRAT, PTGS2, TFR2, HJV, TST, GSTP1, CPS1, MAT1A, ACTG1, ACTB, IGF2, AOC3, SULT1A4, FADS1, COG2, CDH1, EGFR, SIRT1, AKR1A1, FBL, CTH, MAOB, UROD, F8,
GPC3, IGFBP3, IL10, MAPK8, IL2, MAOA, CASP8, CYP1B1, PLG, DNTT, ABCG8, UGT2B10, GCLC, GPT, GNMT, STK11, HSD11B1, CYP2A13, UCP2, GJB1, NFE2L2, FBLL1, PLA2G1B, ALAS2, ELANE,
DHFR, BCL2L1, PCSK9, APOA2, CD81, SLCO4A1, HPX, TNFSF10, F9, DPP4, PEMT, TFRC, SOCS3, GAL, PARP1, RXRA, ACACA, TSPO, HGF, KRT8, SHBG, SAA1, ADH1B, TXN, CYP27A1,
MAT2A, SULT2A1, CABIN1, SCP2, COASY, ADH4, SEPSECS, UGT2B11, SLCO1C1, PON1, ABCG2, ME2, AKR1B1, COMT, ME1, HIF1A, UGT2B15, HSD17B6, CCL4, CBS, CD44, POMC, FOS, NRAS, FOXA2,
CS, ME3, SERPINE1, FDFT1, MARS1, KEAP1, F7, DPAGT1, GLS, STAT1, ACE, CALM3, CALM2, CALM1, ANXA5, CCL2, JAK2, CDKN1A, GBA1, CTSS, DPYD, GFER, PCK1, GLS2, SUOX,
ASL, CASP9, CCN2, RETN, VEGFA, UGP2, SERPINA6, TTPA, FMO3, SLC22A1, CEBPB, HMGB1, ATP8B1, RBP1, GAST, GCKR, AHSG, CYP20A1, SMAD3, NOS3, CD36, EPO, SHMT1, F5, OGDH,
ACHE, UGT2B17, ADH5, CHGA, PLAU, SELENOS, AKR1C4, PRL, PROS1, LAP3, NAT1, GH1, GPT2, GDA, MT2A, PCTP, PCK2, DGAT1, RBP4, TKT, ADIPOR2, AHCY, SHMT2, NOS2, PER2,
HAL, CYP3A7, ALDH3A2, DGAT2, NCAM1, SQLE, SLCO2B1, IL1A, PTH, CD68, LDHA, EEF2, PTPN1, ITGA2, SAA2, THPO, SULT1E1, PPARGC1A, CDKN2A, ADH1A, CDK2, SMAD2, REN, TNFRSF1A, SRC,
NFKBIA, ERBB2, KYNU, NR1H2, CYP2C18, CYP4A11, SLC40A1, SCARB2, SLC25A13, TERT, AR, THY1, TYMS, HLA-C, BIRC5, GSTM1, AP1AR, ALDH1B1, LEPR, PLTP, NPC1L1, SLC10A2, OAT, NR5A2, RAF1,
SERPINB1, APCS, CYP8B1, ARSH, PROM1, ATIC, DHRS9, HSP90AA1, EHHADH, LIPE, SERPINA7, LIPC, PRKCSH, H3-7, LYZ, H3-3B, H3-3A, PRDX5, CYP4F2, ADIPOR1, HMGCS2, STAT5B, HBA2, PTEN, GK,
DIO1, LPIN1, DAO, AMBP, C3, BAAT, VWF, ARG1, ATP12A, ATP4A, CDO1, HBA1, MTR, ALDH1A1, CDK4, EDN1, THRSP, ZHX2, RPS6, HLA-B, NAT2, ACMSD, CSNK2B, CTSL, SERPINB6,
ACO2, PRLR, XBP1, FOXP3, KRT20, UGDH, PLAT, TIMP2, FGF19, ALPI, SMAD4, USF1, DDIT3, PPARD, SULT1A3, IGF2R, H6PD, PLIN2, FLT1, TLR2, CXCL10, ALDOB, SOCS2, PIK3C2A, MMD,
IDE, OSM, BDH1, CCK, JAG1, VCAM1, ENO2, ATF4, CALCA, SMAD7, CES2, DHDH, PRF1, TMPRSS6, LDHAL6A, HMGCS1, ONECUT1, TFPI, MGAT4C, COL1A2, RELT, ABCC1, FABP6, B2M, CREB1,
PGD, PNLIP, ANGPTL3, CASD1, IGF1R, ACOX3, SLC2A1, DDX21, PNP, GPBAR1, GLO1, MYD88, SP1, CCL3, GCLM, FMO1, SLC11A2, IL4, FGF1, LBP, LTF, EIF2AK3, MMP1, CA3, LDHB,
GC, APOM, RDH11, CSTB, RPS6KB1, KDR, GSTT1, ITGAM, OPTN, DNMT3B, CYLD, BCL2, ACAT1, UGT2A1, GNPAT, PKHD1, CEBPD, UCP1, PHKA2, GSTT4, MTHFR, KNG1, ARNT, NPY1R, GJA1,
SMPD1, HLA-A, ADA, CLDN1, SPP1, LDHC, MYC, NF1, ACAA1, CTSC, M6PR, SULT1B1, HPRT1, DBP, VDR, HAGH, MGST1, CD1D, CSF2, NPC1, UGT2A3, SLC37A4, HLCS, EIF4EBP1, CXCL8,
PAPSS1, TLR3, IL18, SLC27A5, PFKFB2, ERAS, SLC22A7, HMBS, UGT3A1, PTPA, ACSS2, PPIF, ACOX2, HMGA1, CLOCK, MX1, CSAD, BECN1, CNR1, PPAT, TOP1, UGT3A2, GYS2, PNPLA2, TXNRD1,
SYP, IFNB1, IGFBP2, UGT2B28, POLG, SLC6A7, CYP4F3, THRA, DBI, CPT2, COQ9, PCBD1, APOA5, CREB3L3, TNFRSF1B, GPI, QDPR, MDM2, GRB2, GPX3, H2AC20, H2AC18, H2AC19, CEL, NME2,
AGL, ADCY2, HADHA, RNASE1, MRC1, CIDEC, ELOVL6, PDGFB, AQP8, YBX1, MMP13, GHRL, NCOA1, AADAC, TMBIM4, CAV1, EPCAM, ALDH1L1, NPR1, CTNNB1, DNASE1, HSPA8, GUCY2C, LDHAL6B, CRY1,
HDAC9, NAMPT, SERPINF2, PPA1, CCR5, PPY, CPOX, DMGDH, TYMP, GPAM, LGALS4, RNGTT, ACADL, MBL2, CYGB, EIF2S1, CARD17P, SYCN, FDPS, LPO, CFTR, IL2RA, MVK, DNASE2, GPX2,
SLCO1A2, OCLN, FGF2, HPD, HSP90B1, CXCL12, HAO1, INSIG1, ACTA1, NDUFAB1, DMRTA1, CLDN7, CYP51A1, CXCL9, CTSH, FRY, ACADVL, NAGS, FURIN, HMGA2, CHDH, MGAT5, THBD, CYP2R1, CLTC,
OGG1, GJB6, CTRL, CHKA, FMO5, FOXA3, TFAM, ADK, EDNRA, CCNB1, SERPINB8, ACADSB, XIAP, GAA, MB, KYAT1, NOTCH1, CYP2J2, CYP4B1, SELE, DGUOK, CALR, ECHS1, CXCR3, PLIN1,
RNH1, HPN, PGR, CXCR4, ARSA, GGCX, ABCC6, MLX, ADH7, FOXA1, CFH, GALT, MRPS7, MMUT, P4HB, HAO2, PCYT2, TGFBR2, SCAP, UPP1, PGK1, SOAT1, FBP2, GOT1L1, LCN2,
IDUA, AS3MT, ABCD3, SIRT3, DPYS, EGR1, PER1, ATF6, CDK1, PIGA, SOAT2, HSD11B2, SERPINA4, RAG2, CD19, ENGASE, RASSF1, FABP4, UCP3, MUC1, ESR2, MMP7, PTPN11, CD86, PSMD10,
FDX1, TPMT, STS, GALK1, GSTZ1, CA2, CRTC2, DLK1, STAB2, ACAT2, GBE1, HSPD1, MAPK9, CEPT1, CDON, SELP, AQP9, LOX, IRF1, HK2, ACSL1, DNMT1, FMO2, SOS1, ERN1,
CISH, ZNF135, GSK3B, COL18A1, GSTM3, CDSN, TDH, MAPK3, FLT3, ANGPTL4, PDIA3, CLEC4M, REXO1L1P, AHCYL2, ALDOA, NNMT, LECT2, HEXD, FGFR4, IRF3, SEBOX, NKX2-1, BCKDK, EDA, ACACB,
KMO, FMO4, MAPK14, MUC2, CD5, SULT1A2, ACADM, CD38, SLC27A2, GZMB, CSH2, SLC22A8, CXADR, CR1, KHK, EPOR, IDH3B, SLC51A, MUC5B, TG, KLKB1, DLL1, FOXP2, MGMT, IL1RN,
GADD45A, CDX2, PTPRN2, IL6R, INSIG2, CSH1, HSPA5, CCL13, HBB, ST6GAL2, TJP1, ELOVL5, CYP26A1, MVD, AVP, RIGI, CD40, MPST, CCL15, SAA4, GADD45B, KLF6, FGL1, UPB1, MPIG6B,
SARDH, SOX17, HDAC1, IDH3G, NPPA, CHPT1, VIP, APOH, DHODH, FTCD, SLC45A2, PPOX, AKT2, ADAMTS13, ABO, FTO, EEF1A1, F12, USF2, ALDH3A1, TALDO1, CDIPT, UCK1, ARG2, RELA,
CFD, GAMT, APOC2, SCTR, WT1, SDC2, APOC1, GGH, ALK, ARSB, GJB2, AHCYL1, BGLAP, MMP10, HAND2, LGALS3, HSF1, AIFM1, TGM1, GYS1, QPRT, HADH, LIG3, PPP1R12A, FGL2,
CEACAM1, AKR1C1, APOA4, GRHPR, ISG20, UCK2, TLR9, PIDD1, MMP14, SLC39A14, MGP, ACO1, MIF, CDA, CCR2, SAT1, HEPH, KLB, MEN1, ELOVL2, BBOX1, IDH3A, HDC, PTS, FLAD1,
TYR, GATA4, APP, AKR1B10, PGRMC1, TGM2, CYP4A22, IMMT, PAOX, LIPG, HSD17B4, ADRA1D, ITIH4, RB1, LGALS7, MIR21, BCL2L11, SLC25A17, SRY, SLC50A1, TAP1, ANPEP, HGFAC, KHDRBS3, UCKL1,
SLC27A1, JAK1, HMGCL, ST6GAL1, PRDX6, APEH, THRB, PHKB, NME4, KLK15, PTGIR, LATS1, CHKB, AGTR1, EPGN, SERPINA5, ACADS, RAC1, DHCR7, CHIT1, HSPA1A, ARSD, ACP2, ALLC, H2AX,
MYLIP, PIGR, HBD, VLDLR, RAC3, TRAC, GLYAT, HBG2, UROS, GSTM4, BMP6, AKR1C3, HAAO, ADH6, KITLG, RFK, REL, NME3, CD40LG, FST, PTPRE, CHRFAM7A, AKR7A2, CYP4F12, ABHD14A,
CANX, IL3, NME1-NME2, CLEC2B, MCM8, CAST, CTLA4, LPIN2, AMD1, PDZK1, IRF6, PRDX1, ADCY9, TP63, CYP3A5, ANXA2, SEC63, PRRC2A, TNFRSF10B, ADRA1B, SLC51B, ADCY8, KLK3, FGD1, CIDEB,
EIF4E, CD69, TXNDC12, LAMP1, RARS1, MAN2B1, ARSL, CD80, HNRNPC, ASRGL1, CYP4F11, B3GAT1, AKR1D1, CTSA, SEMA6C, NADK, SLC47A1, ALDOC, GPLD1, CREBBP, NOTCH2, FADD, H4C3, H4C2, H4C1,
H4C6, H4C5, H4C4, H4C12, H4C11, H4C9, H4C8, H4C15, H4C14, COX4I1, PTPRD, CD163, GHRH, SCCPDH, H4C13, H4C16, FBXL20, AKR1C2, ATG5, IL22, PON3, NCOA6, PTPRC, NR2F2, NDUFA5,
FPGS, RAG1, IFNAR2, F10, PTGDS, MOGAT1, PTPN12, PTHLH, SLC22A2, CLEC3A, CRY2, GYG1, GATM, CST3, FABP1, CCNG1, PGF, FGF4, XPA, ISG15, ACKR1, PKD1, HMGB3, NOTCH2NLA, ATP5PO,
DIO2, SPTA1, SLITRK1, HSD3B1, ETNK1, TBP, CD59, LIG1, ACAA2, CBR1, BTD, MN1, ENPP2, TRH, STAT5A, SMPD2, IKBKB, AMY2A, GLP1R, S100A4, LCK, CCL5, KARS1, SOCS1, TXNRD2,
CDC25A, SCD5, ENTPD5, TADA3, CPB2, IFNA17, TGFA, PHKG2, HSD17B1P1, NPC2, H1-0, ADCY4, TGFBR1, SDSL, STAR, IGHV3-30, HRH2, A2M, ATF3, ATM, ATG7, NAGA, HNRNPDL, PANK1, TRIM37,
MOGS, FER, MAN1B1, CNOT2, VKORC1, MUC6, MBTPS1, RET, SHC3, OGT, IAPP, CLEC10A, PHGDH, PRPS1, GCH1, LSS, PMVK, CTF1, TSC2, ASNS, YY1, SKP2, ETS1, ADCY7, BCAT2,
IFNA21, COL1A1, SRM, MPL, CDKN1B, PRODH, IDH1, MKI67, NCOR1, GRP, DIO3, IDO1, PHB1, ERVW-1, ADCY5, BLVRB, PFAS, ENO1, ADCY3, APAF1, CD7, AIRE, C1S, GOLPH3, STAT2,
KLF1, CDAN1, PDGFRB, GDF15, DLD, GNAS, DDC, CDH2, ABAT, CBR3, PFKFB1, CPB1, ALDH6A1, HBEGF, SQSTM1, DIABLO, MGST2, OXCT1, PPARGC1B, LIG4, NAGK, DLAT, PTPN3, PER3, AQP7,
IL17A, PLIN3, NTS, OAS1, PNPO, IFNAR1, GADD45G, LGALS1, FABP3, CYB5R4, PDXK, GSTK1, EEF1A1P6, PRPS2, TGM4, ASPH, CYB5R3, PDSS1, DHRS4, UNG, HEXA, ADCY6, COMMD1, FGG, FHIT,
TPI1, PFKL, MST1, TCN2, MNX1, MAVS, SARS1, LYVE1, ABCG4, SERPIND1, IARS1, CASR, UGCG, ADCY1, AGAP2, LAMP2, ANGPT2, AGA, ENAM, ECI2, MGST3, MLYCD, NR3C2, GNA11, ATP11A,
SSTR2, JUND, KLF10, SLC17A5, CSN2, PDX1, KLRK1, GATA2, ERCC1, RARA, AFMID, ADM, CYB5R2, PPIA, TAC1, CYP3A43, ASPG, SDC1, ABHD5, CYB5R5, SPR, DR1, PDS5B, MT1A, DNA2,
ACSL3, TSKU, NPY, ADRB2, NPS, BCAT1, MTHFD1L, TM4SF5, AGPAT2, S100A9, DOLK, GPR148, IL7, LRP5, ADCY10, CDS2, MAN1A1, EZH2, CXCL1, MAP2K4, LARS1, MAP4, DCTD, PEPD, OAZ1,
SCX, CCR1, PEG10, AACS, CLU, PNPT1, TIMP3, HAS1, IRF7, FAAH, BCO1, CYB5R1, LY96, CXCR6, GNA15, SIRT6, OSBP, ITGA4, CD55, HDAC3, FGFR2, ALMS1, CYP2F1, NANOG, MSTN,
ACOT12, GSTA5, STAT6, HEXB, APOBEC3G, GLUD1, C5AR1, HMGB2, IL11, TICAM2, ANXA6, RIDA, ALOX5, ACSM2B, PIPOX, TNS1, BPI, MNT, ABCD2, LCMT2, RDX, HGD, MAPT, ACVRL1, NOX4,
ITIH1, THOP1, HHEX, PISD, IFNL2, CPD, RALA, PDIA5, AKR7A3, SCLY, SLC22A6, PCCA, RARRES2, FOLH1, CXCL2, PLA2G7, COX5A, IFNG, PDP1, EDNRB, BSG, PYCR1, ADAM17, PSMC6, GLI1,
DICER1, APOF, NGF, NELFCD, CNTN5, TOX, CCNE1, ORM1, IGLL1, HPSE, CD33, C1R, CD46, GSN, ACSL5, HAVCR1, EZR, FUT2, SPTB, PRKN, SLC23A1, TEF, PNMT, PMP2, PRMT1,
NID1, PIM3, TXNIP, MICA, UGGT1, ENPP1, PZP, ANXA1, PTMS, POLK, ATOX1, ECI1, STAB1, NPAS2, CDC25C, SLC25A20, TIGAR, TLR7, GLA, SDHB, ACE2, GPD2, GNRH1, NR5A1, VHL,
WNT3A, FUT4, CDC42, GYPE, SLC29A1, IFNL1, AADAT, HMOX2, SMARCA2, IL7R, IGFBP5, MMP3, ESRRA, NAA50, CXCR2, PLIN5, NUCLEOLIN, TARBP2, HLA-E, HAND1, MAF, ST3GAL3, AGER, BTC, MPG,
FETUB, LPCAT3, MASP1, PROX1, RIPK1, DAND5, PRKAR1A, UMPS, CFB, PDE3B, MASP2, TYRO3, IL32, BMP4, ELOVL3, DNMT3A, EIF2AK4, KL, LPIN3, OAZ2, CHRM3, NDST1, RFX1, PCYT1A, CA9,
MPV17, RORA, HMX1, ETFA, SERPINB3, VARS1, MAP2, BPGM, GCNT2, ADSL, MIR192, BIRC3, CARTPT, SELL, GLDC, KLRB1, ARL15, LGR5, SPINK1, SP100, MLH1, MYLK, LYPLA2, TNC, NAGLU,
EIF4G1, SIRT2, SLC30A1, ALDH9A1, MECOM, NNT, ANGPT1, SEC14L2, NEUROD1, GATA6, PDIA4, POLDIP3, MGAT3, CDKN1C, FDXR, FOXO3, CDH17, F13A1, AREG, ADSS2, PLA2G2A, PROC, SAG, CCNA2, PDGFRA,
GSTM5, RPTOR, SLC5A5, C4A, CYP19A1, PTGS1, PEX1, PHKA1, XPNPEP1, CCR6, TCF3, CCR7, PREB, CYP2S1, SRGN, STARD4, FUCA1, NCR3, CES3, P4HTM, MSRA, ID1, G6PC3, ANK1, KIR2DL3,
RPL13A, NRF1, APRT, CMA1, AXIN1, PON2, NARS1, GDF2, DCK, CLEC4G, PAPSS2, SHH, GIP, H1-5, KAT2B, PIK3CA, CBLIF, SERPINH1, MDK, PLOD1, CDC25B, BLVRA, ANXA4, CBL, MSN,
GALE, HINT1, CXCL16, HDLBP, ABCD1, KIR2DL1, NFE2, VCL, REG3A, TFCP2, C4BPA, MAFG, CEACAM6, PPP1R3C, PPP1CA, ID2, ITPA, H2BC7, H2BC4, SLC25A10, DDAH1, AFM, CCND3, HNRNPU, PRPSAP1,
IQGAP2, TMEM67, BIRC2, GCDH, ENPP3, PPP2CA, FBN2, SOX9, PKD2, CDK6, PRKDC, IFI30, SDF4, SNHG12, VNN1, MSLN, THBS1, ABCB6, HLF, AGXT2, CSF3, SPARC, PYY, RBSN, CASP7,
SLC25A16, PSMA7, TCF7L2, ELAVL1, AMPD3, SLC16A2, ASAH2, LTA, DCN, CSNK2A1, LGALS9, UBE2K, PCLAF, DHCR24, RAB3D, RHAG, MIXL1, IRAK1, CXCL14, IFI27, CAD, PPP1R3B, NUDT2, GPR176, TPO,
H2BC26, H2BC18, H2BC9, H2BC5, PDPN, IL2RG, CD82, JUNB, TMX3, BMAL2, CDH5, ST3GAL5, TCN1, MAP1LC3B, AQP1, SLC25A15, HSPG2, RAC2, CHEK1, H2BC1, RARB, DAXX, TGFB3, CADM1, NSD2,
URGCP, TBXAS1, FGF7, NAAA, PKD1P6, HSPA9, NMU, PDIA2, ARFRP1, FGFR1, TFF3, MTHFD1, FBXO17, TRIB3, IL22RA1, PDCD4, PLK1, CAND2, CYP27B1, KLF4, APPL1, MOGAT2, BMP7, NES, FBLN2,
HNF4G, CTCF, DNM2, HSPA1B, TLR1, IL15, TIA1, SULT2B1, ITGB1, C8A, IL6ST, PLEK, CYP24A1, RNASEL, CD209, MTHFS, CYP21A2, RIPK4, YARS1, S100P, SP6, BBS2, TH, HABP2, RER1,
XPC, KIT, TUBA1A, HDGF, PRSS1, PCYT1B, CTSE, AMPD2, OPN3, PTPN2, HLA-DRB1, ZBTB7A, ESAM, SDCBP, PGAM1, TMEM11, RUNX3, FCN2, SEPHS2, LCT, GFAP, CORT, IDS, PRTN3, HSD17B7,
TBCC, G0S2, LBR, TIAL1, SLC5A7, LRP2, GRB14, DUOX1, GCNT4, AGO2, NOS1, HADHB, ABCC8, S100A6, HSD17B2, ENDOG, TES, CCL20, TNFRSF10A, MED1, PTGER4, DHX9, SERPINA12, SLC6A1, NOG,
LIFR, PSEN2, H2AC8, H2AC4, MC4R, IFIT1, MLN, BHMT2, MYB, AASS, GANC, METAP2, ALDH5A1, SGTA, SGPL1, SPHK1, HTATIP2, TRAF6, SDHAF2, APOD, AURKB, TPH1, PPT1, NCR1, SLC22A5,
BSCL2, SLC1A5, TRMU, MBP, RUNX1, ZP3, WEE1, CPA6, OXSM, PTBP1, DDO, IL1R1, DNASE1L3, PHYH, HRH1, GGT7, PPP4C, VEGFC, NEU2, CX3CL1, PTCH1, EFS, PGAM2, PDIA6, NAPRT,
TYK2, GATA3, PDHX, H1-1, COX17, GPX6, DES, A1CF, SH2D1A, MACROH2A1, TERF2, NPHP1, GGPS1, DNAJB1, SIAE, GSTT2, NDUFA1, GPX8, PF4, NLRP3, RPN1, PSPH, CFP, NANP, LSR,
LIM2, UBA52, NR2F1, HGS, SIK1, DKK1, NEUROG3, EGLN3, NFKBIB, TM4SF4, NPM1, LIPA, FGA, HACL1, ETV4, NLN, BCKDHB, ILK, GSTT2B, RBP2, ITGA6, NPTXR, MME, IDI1, DCLK3,
SLC28A1, SELENOW, PEBP1, SMYD3, PPP1R15A, CXCL11, CRH, APOLD1, TMSB4X, BCR, CPE, MGAT2, KRT75, DYRK1A, GCNT1, ACSS1, SLC22A3, CFLAR, GGT6, SPTLC3, BLOC1S4, NGDN, CYP4V2, PLA2G10, SOD3,
H2AC17, DDB1, BID, PPP1CC, LMNA, KMT2A, FLNA, EIF2S2, BNIP3, TFAP2A, CREM, H2AC11, METAP1, SC5D, CROT, FABP5, DDX19B, MBOAT2, FABP2, SI, NR2F6, SFTPB, E2F4, MFN2, PRDX2,
CYBRD1, REV3L, FOXF1, CDH13, DUOX2, CYP17A1, IRS4, IRF9, ANOS1, GSK3A, SLC28A2, SRR, B4GALT6, MLANA, ICAM3, CHN2, CASP2, SAR1B, HINT2, HLA-G, NOX1, TLR5, SIRT4, NR1D1, PSAP,
PLGLB1, SCN2A, NBPF1, COLEC10, TSC1, PLA2G12B, ANG, PEX14, ACOT4, MLLT1, SLC2A9, PI3, KLF9, AQP3, TNFAIP2, A1BG, NOCT, WTIP, HLX, AMER1, MMP11, ADRB3, SGSH, C1QTNF5, PPBP,
FGB, FH, ACSL4, MTDH, CAPN2, MAT2B, GAN, FA2H, SLC25A19, TOP3A, APOC4, HNMT, SUCLG1, BOC, ARHGEF12, NR2C2, MIA2, MAPK1, SOX2, SRCIN1, EP300, CDK7, PAX4, SMARCA4, EARS2,
MGAT1, TCF4, BMP2, RNASE2, SIRT5, SLC6A6, MON1A, CPT1C, SPSB1, S1PR2, B4GALT5, GLRX, S100A8, MAL2, NR0B1, CYP11B2, HCCAT5, PTGR1, UBB, HLA-DMA, GLYCTK, HDAC2, DDR2, SLC7A5, OSMR,
ARF3, GNS, SALL4, NBPF10, AEN, BANF1, RPLP0, TBX21, HEPACAM, CD27, POLI, DLC1, PXN, PATE1, TFDP2, HSPE1, MSH2, HNRNPK, LRG1, OSBPL8, FADS3, IL13, VIL1, NCOA2, USP18,
SLC38A4, SLC5A8, EMC10, BTG2, SLC4A4, MAP3K5, COL14A1, TMPRSS15, ITGAL, PMM2, SLC2A4, PTGES, AK6, RBPJ, USP2, SLC38A2, AZIN1, LMAN1, GLUD2, H2AC14, H2AC7, FEN1, H2AC12, FYN, BHLHE41,
CELA1, NOTCH4, H2AJ, SCGB1A1, AOC2, SAMHD1, WNT5A, AP1G2, CALD1, MTA1, HSDL2, SERPING1, CLDN4, NR1D2, FOXO4, MACROH2A2, SEC13, ITGA2B, SPINT1, GSTO1, NFAT5, TAGLN, SLC26A1, H2AB1, TM7SF2,
NMT1, H2AZ2, COMMD7, H2AB2, DUT, MCM7, LPAR1, CAMKK2, XRCC6, KRT14, GCSH, LAMTOR5, NKX6-2, LTBR, SPHAR, MIR221, PLCG1, GCHFR, SRI, PYCR2, HRG, ITIH2, AGRP, CD9, ATP5F1B,
RHO, DCXR, ZMYND10, CKM, ITGA5, GTF2B, SLC4A2, TGFB2, CD276, RBMS1, RHBG, CASP6, PTOV1, RBX1, NR4A1, CXCL5, CD2, ERBB3, HNRNPA1, ST3GAL4, FKBP2, ALDH3B1, KNL1, MRI1, IL33,
FUT3, GPX7, SMS, PYCR3, KLRC1, ATP8A1, HIBADH, MYOD1, MIR96, LUM, MGLL, MAP2K3, FOLR1, CYCS, CD24, CMBL, PREP, NT5C2, AMFR, IGDCC4, FXYD5, RRM1, PTGDR, SNRNP40, SMO,
BHLHE40, SRF, GART, MT1E, POLR2E, NFYA, TP53INP1, FCGRT, CYS1, ARNT2, CNTF, NLE1, ITGB3, ADAM10, HSD3B7, ITPR3, AANAT, IRF2, PDCD1, NFKB1, NDRG2, RNASE3, KCNIP4, G6PC2, APOBEC3C,
FUT6, CKMT2, MKS1, SULF2, PIAS3, SLC25A26, VIM, DDT, TNFSF13B, B4GALT3, BACE1, RRBP1, B4GALT2, TPM1, PPP1R1A, STRADA, CC2D2A, SPI1, KRT9, MZF1, ETFDH, KLF11, FAU, SOBP, LDLRAP1,
ENTPD4, GP2, BBS9, MIB1, OPA1, HES6, SLC2A6, CCND2, KRT86, AK2, ASAH1, SUV39H1, NRIP1, MEFV, SESN2, MTAP, CA4, TRADD, ACTG2, ZNF267, PGM1, IFNGR1, ZFYVE9, CYP11B1, LTB,
JTB, MVP, RAB11A, ABCC11, TNFRSF12A, SORT1, HLA-DRB4, ACOT8, PHOSPHO2, ITPR1, IGHV3-9, PCSK7, UBD, CSF1R, RAB1B, TGM5, FUCA2, FKBP4, IHH, UTP4, SAR1A, ACTA2, GREM2, EPM2A, HTR2B

Gene list: liver
1: A large very vascular glandular organ of vertebrates that secretes bile and causes important changes in many of the substances contained in the blood (as by converting sugars into glycogen which it stores up until required and by forming urea). 2: Any of various large compound glands associated with the digestive tract of invertebrate animals and probably concerned with the secretion of digestive enzymes. (BRENDA Tissue and Enzyme Source Ontology, BTO_0000759)
